Set: 4-octylphenol
Species: Homo sapiens
Database: Harmonizome dataset CTD Gene-Chemical Interactions
Description: A member of the class of phenols that is phenol which is substituted at the para- position by an octyl group. (Chemical Entities of Biological Interest Ontology, CHEBI_34432)
Link: http://ctdbase.org/detail.go?type=chem&acc=C080417
Set type: chemical
Association: gene-chemical associations by manual literature curation
Measurement: association by literature curation

Genes (26):
- AFP (alpha fetoprotein)
- AR (androgen receptor)
- CHRNA3 (cholinergic receptor nicotinic alpha 3 subunit)
- CHRNA4 (cholinergic receptor nicotinic alpha 4 subunit)
- CHRNB2 (cholinergic receptor nicotinic beta 2 subunit)
- CHRNB4 (cholinergic receptor nicotinic beta 4 subunit)
- CYP17A1 (cytochrome P450 family 17 subfamily A member 1)
- ESR1 (estrogen receptor 1)
- ESR2 (estrogen receptor 2)
- FOS (Fos proto-oncogene, AP-1 transcription factor subunit)
- GH1 (growth hormone 1)
- HRAS (HRas proto-oncogene, GTPase)
- HSD11B2 (hydroxysteroid 11-beta dehydrogenase 2)
- IL10 (interleukin 10)
- KMT2A (lysine methyltransferase 2A)
- MAPK1 (mitogen-activated protein kinase 1)
- MAPK3 (mitogen-activated protein kinase 3)
- NFKB1 (nuclear factor kappa B subunit 1)
- NR1I2 (nuclear receptor subfamily 1 group I member 2)
- NR1I3 (nuclear receptor subfamily 1 group I member 3)
- P4HB (prolyl 4-hydroxylase subunit beta)
- PRL (prolactin)
- SHBG (sex hormone binding globulin)
- SKIL (SKI like proto-oncogene)
- TNF (tumor necrosis factor)
- WDR5 (WD repeat domain 5)
